Disease: neurodegeneration with brain iron accumulation 9
Species: Homo sapiens
Database: GenCC gene-disease validity submissions
Identifier: MONDO:0958012

Genes (1):
- FTH1 (ferritin heavy chain 1): moderate (autosomal dominant, Ambry Genetics); moderate (autosomal dominant, ClinGen) PMID:16751596 PMID:25629408; strong (autosomal dominant, PanelApp Australia) PMID:11389486 PMID:37660254
